fat content reduced
Caenorhabditis elegans, WormBase phenotype annotations

Animals exhibit less fat or lipid than observed in control animals.

Identifier: WBPhenotype:0001183
Parent terms: is a fat content variant
Child terms with annotated genes: lipid depleted (31); phosphatidylinositol 3-phosphate levels reduced (12); age dependent somatic depletion of fat (1)

Genes whose perturbation gives this phenotype (437):
- clp-2: (RNAi) WBPaper00005655
- F08D12.4 (CW domain-containing protein): (RNAi) WBPaper00005655
- ctsa-1.2: (RNAi) WBPaper00005655
- acl-12: (RNAi) WBPaper00005655
- msp-32: (RNAi) WBPaper00005655
- hprt-1: (RNAi) WBPaper00005655
- vha-6: (RNAi) WBPaper00029254
- F38E9.4: (RNAi) WBPaper00005655
- R07B7.9: (RNAi) WBPaper00005655
- cel-1: (RNAi) WBPaper00005655
- F42H10.6: (RNAi) WBPaper00042308
- lagr-1: (RNAi) WBPaper00005655
- F36H12.17: (RNAi) WBPaper00005655
- psa-3: (RNAi) WBPaper00005655
- best-8: (RNAi) WBPaper00005655
- T11F9.16: (RNAi) WBPaper00005655
- sre-52: (RNAi) WBPaper00005655
- pqn-72: (RNAi) WBPaper00005655
- Y41D4A.6: (RNAi) WBPaper00005655
- enpl-1: (RNAi) WBPaper00030935
- rsp-7 (putative splicing factor, arginine/serine-rich 7): (RNAi) WBPaper00005655
- kynu-1: (RNAi) WBPaper00005655
- let-765: (RNAi) WBPaper00005655
- F37B12.3 (ditrans,polycis-polyprenyl diphosphate synthase): (RNAi) WBPaper00005655
- ubc-24: (RNAi) WBPaper00005655
- oac-53: (RNAi) WBPaper00005655
- lgc-32: (RNAi) WBPaper00005655
- mcm-3AP: (RNAi) WBPaper00005655
- fat-7: (RNAi) WBPaper00031804; (RNAi) WBPaper00038218
- sdz-30: (RNAi) WBPaper00005655
- ints-4: (RNAi) WBPaper00005655
- C56E6.4: (RNAi) WBPaper00005655
- cyp-29A2: (RNAi) WBPaper00042257
- hyls-1: (RNAi) WBPaper00005655
- F14H8.t1: (RNAi) WBPaper00005655
- H09F14.1: (RNAi) WBPaper00005655
- nhr-140: (RNAi) WBPaper00005655
- gpd-2: (RNAi) WBPaper00005655
- eat-2: (allele) WBPaper00031915; (allele) WBPaper00035322
- fat-6: (RNAi) WBPaper00031804; (RNAi) WBPaper00042257
- glp-4: (allele) WBPaper00032310
- lact-3: (RNAi) WBPaper00005655
- mir-356.2 (ncRNA): (RNAi) WBPaper00005655
- rege-1: (allele) WBPaper00050279; (RNAi) WBPaper00005655; (RNAi) WBPaper00050279
- R13H8.6: (allele) WBPaper00038374; (allele) WBPaper00046188
- str-90: (RNAi) WBPaper00005655
- gpa-8: (allele) WBPaper00053887
- jbts-14: (RNAi) WBPaper00005655
- R03H10.4: (RNAi) WBPaper00005655
- hmgr-1: (RNAi) WBPaper00005655; (RNAi) WBPaper00035302
- rps-11: (RNAi) WBPaper00029254
- hsr-9: (RNAi) WBPaper00005655
- H27A22.1: (RNAi) WBPaper00005655
- bath-30: (RNAi) WBPaper00005655
- abhd-5.2: (RNAi) WBPaper00005655
- unc-13: (allele) WBPaper00051284
- slc-17.7 (Major facilitator superfamily (MFS) profile domain-containing protein): (RNAi) WBPaper00005655
- T28D6.10: (RNAi) WBPaper00005655
- C56E10.3: (RNAi) WBPaper00005655
- his-26: (RNAi) WBPaper00005655
- utp-14: (RNAi) WBPaper00005655
- F57B9.3: (RNAi) WBPaper00029254
- F55B11.4: (RNAi) WBPaper00005655
- F23F1.6: (RNAi) WBPaper00005655
- daf-4: (allele) WBPaper00053184
- ceh-89: (RNAi) WBPaper00005655
- unc-58 (Potassium channel domain-containing protein;Uncoordinated protein 58): (RNAi) WBPaper00005655
- lpin-1: (RNAi) WBPaper00033438; (RNAi) WBPaper00042257
- F36A2.2: (RNAi) WBPaper00042308
- M01A8.1: (RNAi) WBPaper00005655
- str-172: (RNAi) WBPaper00005655
- M57.2: (RNAi) WBPaper00030935
- cav-1: (allele) WBPaper00042308
- smu-2: (RNAi) WBPaper00005655
- tbc-18 (RUN and TBC1 domain-containing protein 3): (RNAi) WBPaper00005655
- T13F2.16: (allele) WBPaper00042308
- spin-2: (allele) WBPaper00058991
- aak-2: (allele) WBPaper00045372; (allele) WBPaper00045710
- F55C12.19: (RNAi) WBPaper00005655
- cdf-1: (RNAi) WBPaper00005655
- prk-2: (RNAi) WBPaper00005655
- tba-7: (RNAi) WBPaper00005655
- apm-3: (RNAi) WBPaper00005655
- lin-7: (RNAi) WBPaper00005655
- B0207.9: (RNAi) WBPaper00005655
- rga-5: (RNAi) WBPaper00005655
- daf-18: (allele) WBPaper00046188; (RNAi) WBPaper00038374
- F27C1.4: (RNAi) WBPaper00005655
- glo-4: (RNAi) WBPaper00005655
- nas-18: (RNAi) WBPaper00005655
- str-158: (RNAi) WBPaper00005655
- amdh-1: (RNAi) WBPaper00005655
- inx-14: (RNAi) WBPaper00005655
- T09B4.8: (RNAi) WBPaper00005655
- ptc-1: (RNAi) WBPaper00005655
- npax-4: (RNAi) WBPaper00005655
- T19D2.3: (RNAi) WBPaper00005655
- irld-64 (Receptor L-domain domain-containing protein): (RNAi) WBPaper00005655
- T23E1.1: (RNAi) WBPaper00005655
- B0034.2: (RNAi) WBPaper00005655
- cuc-1: (RNAi) WBPaper00005655
- sams-4: (RNAi) WBPaper00005655
- dhhc-13 (Palmitoyltransferase): (RNAi) WBPaper00005655
- srx-96: (RNAi) WBPaper00005655
- scl-9: (RNAi) WBPaper00005655
- poml-2: (RNAi) WBPaper00005655
- C23H3.2: (RNAi) WBPaper00005655
- F13B6.1: (RNAi) WBPaper00005655
- bath-29: (RNAi) WBPaper00005655
- ulp-4: (allele) WBPaper00045692
- ptp-4A2: (RNAi) WBPaper00005655
- gcy-33: (allele) WBPaper00053887
- srj-33: (RNAi) WBPaper00005655
- Y38E10A.3: (RNAi) WBPaper00005655
- sra-30: (RNAi) WBPaper00005655
- his-10: (RNAi) WBPaper00005655
- C06A6.2: (RNAi) WBPaper00005655
- C31H2.3: (RNAi) WBPaper00005655
- pqbp-1.1: (allele) WBPaper00032449; (RNAi) WBPaper00005655
- bec-1: (allele) WBPaper00041989
- C14A4.12: (RNAi) WBPaper00005655
- cyp-35B1: (RNAi) WBPaper00005655
- F22E5.1: (RNAi) WBPaper00005655
- rps-3: (RNAi) WBPaper00029254
- C05D2.11: (allele) WBPaper00053184; (RNAi) WBPaper00005655
- dhs-3: (allele) WBPaper00054299
- unc-96: (RNAi) WBPaper00042308
- erp-44.1: (RNAi) WBPaper00005655
- alg-4: (RNAi) WBPaper00005655
- acs-10: (RNAi) WBPaper00005655
- irld-6: (RNAi) WBPaper00005655
- Y57A10A.27 (Armadillo repeat-containing protein 4): (RNAi) WBPaper00005655
- R13H8.3: (allele) WBPaper00038374; (allele) WBPaper00046188
- gakh-1: (RNAi) WBPaper00005655
- sft-4: (RNAi) WBPaper00005655
- msp-45 (Major sperm protein 19/31/40/45/50/51/53/59/61/65/81/113/142): (RNAi) WBPaper00005655
- inf-1: (RNAi) WBPaper00029254
- impt-1: (allele) WBPaper00050240
- snu-23: (RNAi) WBPaper00005655
- spin-1: (RNAi) WBPaper00042308
- K03B8.10: (RNAi) WBPaper00005655
- eat-18 (uncharacterized protein): (allele) WBPaper00031915
- riok-1 (Serine/threonine-protein kinase RIO1): (RNAi) WBPaper00005655
- F21D5.5: (RNAi) WBPaper00005655
- gldi-3: (RNAi) WBPaper00005655
- epn-1: (RNAi) WBPaper00005655
- C52E4.8: (RNAi) WBPaper00005655
- sptl-2: (RNAi) WBPaper00005655
- C05E11.2: (RNAi) WBPaper00005655
- T27E4.7 (Ovule protein): (RNAi) WBPaper00005655
- apb-3: (RNAi) WBPaper00005655
- fbxc-48: (RNAi) WBPaper00005655
- lnp-1: (RNAi) WBPaper00005655
- F52B11.2: (RNAi) WBPaper00005655
- madf-4: (RNAi) WBPaper00005655
- ncx-8: (RNAi) WBPaper00005655; (RNAi) WBPaper00043925
- sma-3: (allele) WBPaper00053184; (allele) WBPaper00053362
- ZK1290.18: (allele) WBPaper00045372
- glo-3: (RNAi) WBPaper00005655
- srz-75: (RNAi) WBPaper00005655
- C32D5.11: (RNAi) WBPaper00005655
- spp-5: (RNAi) WBPaper00035289
- pro-2: (RNAi) WBPaper00005655
- clec-98: (RNAi) WBPaper00005655
- glf-1: (RNAi) WBPaper00005655
- gclm-1: (RNAi) WBPaper00005655
- dpy-1: (RNAi) WBPaper00005655
- his-14: (RNAi) WBPaper00005655
- ZK1290.1: (RNAi) WBPaper00005655
- Y49A3A.6: (RNAi) WBPaper00005655
- F13E6.1: (RNAi) WBPaper00005655
- daf-16: (allele) WBPaper00038374; (allele) WBPaper00046188; (RNAi) WBPaper00044873; 1 more
- idpp-1 (SXP/RAL-2 family protein Ani s 5-like cation-binding domain-containing protein): (RNAi) WBPaper00005655
- eif-2Bdelta: (RNAi) WBPaper00032136
- cnt-1: (RNAi) WBPaper00005655
- fcmt-1: (RNAi) WBPaper00042308
- pdp-1: (allele) WBPaper00038374; (RNAi) WBPaper00038374
- gpa-3: (allele) WBPaper00051284
- C17C3.1: (RNAi) WBPaper00005655
- taco-1: (RNAi) WBPaper00005655
- sma-9: (allele) WBPaper00053184
- F21H12.3: (RNAi) WBPaper00005655
- T05C12.1: (RNAi) WBPaper00005655
- odr-8: (RNAi) WBPaper00005655
- tomm-7: (RNAi) WBPaper00005655
- tsr-2: (RNAi) WBPaper00005655
- ech-1.2: (RNAi) WBPaper00005655
- hyl-2: (allele) WBPaper00046527
- ZK909.3: (RNAi) WBPaper00005655
- T10D4.14: (RNAi) WBPaper00005655
- C06A1.3: (RNAi) WBPaper00005655
- rpia-1: (RNAi) WBPaper00005655
- Y32F6A.4: (RNAi) WBPaper00005655
- kin-2: (allele) WBPaper00045710
- marc-2: (RNAi) WBPaper00005655
- hgap-1: (allele) WBPaper00066441
- lpd-3: (RNAi) WBPaper00005655
- acy-3: (RNAi) WBPaper00005655
- sptl-1 (Serine palmitoyltransferase 1): (RNAi) WBPaper00042257
- pygl-1: (RNAi) WBPaper00062424
- pept-1: (RNAi) WBPaper00005655; (RNAi) WBPaper00006186
- wrn-1: (RNAi) WBPaper00050573
- lon-2: (allele) WBPaper00053362
- mir-356.1: (RNAi) WBPaper00005655
- cho-1: (allele) WBPaper00051284
- nsy-1 (Mitogen-activated protein kinase kinase kinase nsy-1;mitogen-activated protein kinase kinase kinase): (allele) WBPaper00059441
- hrpu-1: (RNAi) WBPaper00005655
- eef-1B.2: (RNAi) WBPaper00005655
- F10D2.13: (RNAi) WBPaper00005655
- rab-7 (Ras-related protein Rab-7a): (RNAi) WBPaper00005655; (RNAi) WBPaper00030935
- F41C6.6: (RNAi) WBPaper00005655
- zgpa-1: (RNAi) WBPaper00005655
- F58H1.6: (RNAi) WBPaper00005655
- sbp-1: (allele) WBPaper00046426; (RNAi) WBPaper00005655; (RNAi) WBPaper00033438; 2 more
- 21ur-2713: (allele) WBPaper00053887
- ztf-27: (RNAi) WBPaper00005655
- trr-1: (RNAi) WBPaper00005655
- Y38E10A.2: (RNAi) WBPaper00005655
- F59E11.5: (RNAi) WBPaper00005655
- F52C6.2: (RNAi) WBPaper00005655
- mod-5: (allele) WBPaper00031915
- tax-6: (RNAi) WBPaper00005655
- Y50E8A.12: (RNAi) WBPaper00005655
- T19E7.24: (allele) WBPaper00041989
- T10D4.19: (RNAi) WBPaper00005655
- nac-2 (Sodium-dependent high-affinity dicarboxylate transporter 2): (RNAi) WBPaper00006504
- C17G10.7: (RNAi) WBPaper00005655
- K02E7.11: (RNAi) WBPaper00005655
- pnk-1: (RNAi) WBPaper00005813
- nhx-2: (RNAi) WBPaper00006186; (RNAi) WBPaper00034742; (RNAi) WBPaper00040287
- gsy-1: (RNAi) WBPaper00062424
- rabr-4: (RNAi) WBPaper00005655
- hhat-2: (RNAi) WBPaper00005655
- str-108: (RNAi) WBPaper00005655
- mgl-3: (RNAi) WBPaper00005655
- zipt-9: (RNAi) WBPaper00005655
- rbg-3: (RNAi) WBPaper00026699
- ZK154.4: (RNAi) WBPaper00005655
- T26E4.10: (RNAi) WBPaper00005655
- flp-17: (allele) WBPaper00053887
- gtnt-8: (RNAi) WBPaper00005655
- C46H11.2: (RNAi) WBPaper00005655
- lipl-5: (RNAi) WBPaper00005655
- srt-30: (RNAi) WBPaper00005655
- dbl-1: (allele) WBPaper00053362
- acdh-8: (RNAi) WBPaper00005655
- hlh-30: (RNAi) WBPaper00005655
- T23F11.4: (RNAi) WBPaper00005655
- C54G7.1: (RNAi) WBPaper00005655
- tag-234: (RNAi) WBPaper00005655
- clec-97: (RNAi) WBPaper00005655
- tph-1 (Biopterin-dependent aromatic amino acid hydroxylase family profile domain-containing protein): (allele) WBPaper00045372
- W05E10.2: (RNAi) WBPaper00005655
- Y27F2A.6: (RNAi) WBPaper00005655
- F54F7.2: (RNAi) WBPaper00005655
- T13F2.6: (RNAi) WBPaper00005655
- glp-1 (glp-1/Notch intracellular domain): (allele) WBPaper00032310
- sma-4: (allele) WBPaper00053184
- T10C6.10: (RNAi) WBPaper00005655
- bbln-1: (RNAi) WBPaper00005655
- bud-31 (Protein BUD31 homolog): (RNAi) WBPaper00005655
- W03C9.5: (RNAi) WBPaper00005655; (RNAi) WBPaper00030935
- B0218.5: (RNAi) WBPaper00005655
- srx-44: (RNAi) WBPaper00005655
- daf-2: (RNAi) WBPaper00032310
- ife-2: (RNAi) WBPaper00005655
- daf-3: (RNAi) WBPaper00038374
- fasn-1: (RNAi) WBPaper00032082
- rps-8: (RNAi) WBPaper00029254
- pho-1 (Intestinal acid phosphatase): (RNAi) WBPaper00061889
- B0310.1: (RNAi) WBPaper00005655
- Y37D8A.8: (RNAi) WBPaper00005655
- K02D3.2: (RNAi) WBPaper00005655
- wwp-1: (RNAi) WBPaper00005655
- daf-5: (allele) WBPaper00038374; (RNAi) WBPaper00038374
- pck-3: (RNAi) WBPaper00005655
- W09G3.6: (RNAi) WBPaper00005655
- F54C9.9: (RNAi) WBPaper00005655
- aak-1 (5'-AMP-activated protein kinase catalytic subunit alpha-1): (allele) WBPaper00045710
- T21C9.11: (RNAi) WBPaper00005655
- clip-1: (RNAi) WBPaper00005655
- nhr-88 (Nuclear hormone receptor E75;Nuclear receptor domain-containing protein): (RNAi) WBPaper00005655
- decr-1.2: (RNAi) WBPaper00005655
- ZK973.8: (RNAi) WBPaper00038374
- F12A10.8: (RNAi) WBPaper00005655
- rab-5 (small monomeric GTPase): (RNAi) WBPaper00030935
- C29H12.6: (RNAi) WBPaper00005655
- Y71H2B.8: (RNAi) WBPaper00005655
- lag-2: (allele) WBPaper00032310
- Y54G11A.20: (RNAi) WBPaper00005655
- eat-5: (allele) WBPaper00035322
- tnt-3: (RNAi) WBPaper00005655
- dod-20: (RNAi) WBPaper00005655
- fbxb-70: (RNAi) WBPaper00005655
- exoc-8: (allele) WBPaper00066441
- wee-1.3: (RNAi) WBPaper00005655
- F29B9.11: (RNAi) WBPaper00005655
- tkr-1: (RNAi) WBPaper00005655
- ceh-60: (RNAi) WBPaper00005655
- vps-54: (RNAi) WBPaper00005655
- F54H5.3: (RNAi) WBPaper00005655
- B0554.7: (RNAi) WBPaper00005655
- srx-47: (RNAi) WBPaper00005655
- T10E9.6 (Receptor expression-enhancing protein): (RNAi) WBPaper00005655
- nhr-242: (RNAi) WBPaper00005655
- T24B8.7: (RNAi) WBPaper00005655
- F46F5.10 (Nucleotid_trans domain-containing protein): (RNAi) WBPaper00005655
- ikke-1: (RNAi) WBPaper00005655
- che-7: (RNAi) WBPaper00005655
- hpo-11: (RNAi) WBPaper00005655
- glb-16: (RNAi) WBPaper00005655
- fat-2: (RNAi) WBPaper00031804
- 21ur-12283: (allele) WBPaper00053887
- eif-3.B: (RNAi) WBPaper00029254
- unc-40: (RNAi) WBPaper00005655
- T11F9.15: (RNAi) WBPaper00005655
- H25K10.1 (Purple acid phosphatase): (RNAi) WBPaper00005655
- 21ur-7573: (allele) WBPaper00053887
- T02H6.7: (RNAi) WBPaper00005655
- K12D12.4: (RNAi) WBPaper00005655
- R13H8.4: (allele) WBPaper00038374
- uso-1: (RNAi) WBPaper00005655
- C30G4.4: (RNAi) WBPaper00005655
- ntfc-1: (RNAi) WBPaper00061889
- msp-40: (RNAi) WBPaper00005655
- lmd-2: (RNAi) WBPaper00005655
- unc-97: (RNAi) WBPaper00005655
- vps-15: (RNAi) WBPaper00005655
- msp-152: (RNAi) WBPaper00005655
- F45E4.6: (RNAi) WBPaper00005655
- ZK593.3: (RNAi) WBPaper00005655
- oac-50: (RNAi) WBPaper00005655
- ral-1: (allele) WBPaper00066441
- slc-30A9: (RNAi) WBPaper00042308
- C01G6.9: (RNAi) WBPaper00005655
- unc-62 (Homeobox protein unc-62): (RNAi) WBPaper00029254
- aex-5: (allele) WBPaper00046633; (RNAi) WBPaper00046633
- inx-9: (RNAi) WBPaper00029254
- phb-1: (RNAi) WBPaper00035277
- pgp-2: (RNAi) WBPaper00005655
- mre-11: (RNAi) WBPaper00005655
- snb-6: (RNAi) WBPaper00005655
- dop-3: (allele) WBPaper00044757
- mig-15: (RNAi) WBPaper00005655
- B0041.5: (RNAi) WBPaper00005655
- F08G2.7: (RNAi) WBPaper00005655
- srh-223: (RNAi) WBPaper00005655
- ntl-2.1: (RNAi) WBPaper00005655
- spig-14: (RNAi) WBPaper00005655
- C16C4.19: (RNAi) WBPaper00005655
- W09G3.1: (RNAi) WBPaper00005655
- nkat-1: (RNAi) WBPaper00005655
- let-767: (RNAi) WBPaper00061889
- sma-2: (allele) WBPaper00053184
- C17C3.15: (RNAi) WBPaper00005655
- Y105E8B.17: (allele) WBPaper00066441
- str-47: (RNAi) WBPaper00005655
- egg-2: (RNAi) WBPaper00005655
- gpch-1: (RNAi) WBPaper00005655
- aaim-1: (RNAi) WBPaper00005655
- acs-19: (RNAi) WBPaper00005655
- unc-93: (RNAi) WBPaper00005655
- frh-1: (RNAi) WBPaper00041842
- srxa-15: (RNAi) WBPaper00005655
- T11F9.10: (RNAi) WBPaper00005655
- Y38E10A.35: (RNAi) WBPaper00005655
- deps-1: (RNAi) WBPaper00005655
- phb-2: (RNAi) WBPaper00035277
- cogc-4: (RNAi) WBPaper00005655
- C14A6.6: (RNAi) WBPaper00005655
- Y54G11A.9: (RNAi) WBPaper00005655
- srd-45: (allele) WB:WBVar00251128; (RNAi) WBPaper00005655
- C18E9.5: (RNAi) WBPaper00005655
- msp-31: (RNAi) WBPaper00005655
- kvs-2: (RNAi) WBPaper00005655
- F10A3.11 (PAN-3 domain-containing protein): (RNAi) WBPaper00005655
- cyp-35A5: (RNAi) WBPaper00005655
- vps-39: (RNAi) WBPaper00030935
- slc-25A18.1: (RNAi) WBPaper00005655
- cyp-35A3: (RNAi) WBPaper00005655
- daf-12: (RNAi) WBPaper00005655; (RNAi) WBPaper00032310
- prx-5: (RNAi) WBPaper00005655; (RNAi) WBPaper00029254
- kel-1: (RNAi) WBPaper00005655
- ifg-1 (MIF4G domain-containing protein): (RNAi) WBPaper00029254
- R160.10: (RNAi) WBPaper00005655
- tpp-2: (RNAi) WBPaper00031090
- ribo-1: (RNAi) WBPaper00005655
- C16A11.3: (RNAi) WBPaper00005655
- maph-1.1: (RNAi) WBPaper00046633
- pry-1: (allele) WBPaper00059995
- cest-26: (RNAi) WBPaper00005655
- nhr-25: (RNAi) WBPaper00005655
- Y51H7BR.8: (RNAi) WBPaper00005655
- spe-5: (RNAi) WBPaper00029254
- K05F1.6 (Major facilitator superfamily (MFS) profile domain-containing protein): (RNAi) WBPaper00005655
- Y24D9A.6: (RNAi) WBPaper00005655
- wdr-83 (WD repeat domain-containing protein 83): (RNAi) WBPaper00005655
- ric-3 (Resistance to inhibitors of cholinesterase protein 3): (RNAi) WBPaper00005655
- acp-5 (ACid Phosphatase family): (RNAi) WBPaper00005655
- R05H11.1: (RNAi) WBPaper00005655
- acs-1: (RNAi) WBPaper00042257
- srw-145: (RNAi) WBPaper00005655
- hst-3.1: (RNAi) WBPaper00005655
- plag-15: (RNAi) WBPaper00005655
- sru-19: (RNAi) WBPaper00005655
- simr-1: (RNAi) WBPaper00005655
- ckb-1: (RNAi) WBPaper00005655
- pcm-1: (allele) WBPaper00032321
- drl-1: (RNAi) WBPaper00045036
- vps-24: (RNAi) WBPaper00005655
- Y38H8A.7: (RNAi) WBPaper00005655
- acbp-1: (RNAi) WBPaper00005655
- T02H6.4: (RNAi) WBPaper00005655
- gpd-3: (RNAi) WBPaper00005655
- B0041.8: (RNAi) WBPaper00005655
- crls-1: (RNAi) WBPaper00005655
- elo-2: (RNAi) WBPaper00005655; (RNAi) WBPaper00031804
- Y51H7BR.t1: (RNAi) WBPaper00005655
- Y57A10A.14: (RNAi) WBPaper00005655
- T19D7.7: (RNAi) WBPaper00005655
- klp-18: (RNAi) WBPaper00005655
- srh-291: (RNAi) WBPaper00005655
- prp-19: (RNAi) WBPaper00050573
- ref-2: (RNAi) WBPaper00005655
- mdt-15: (RNAi) WBPaper00036254
- msp-33: (RNAi) WBPaper00005655
- slcf-1 (MFS domain-containing protein): (RNAi) WBPaper00005655
- T25B9.1: (RNAi) WBPaper00053863
- ptr-3: (RNAi) WBPaper00005655
- Y48C3A.1: (RNAi) WBPaper00005655
- R160.4: (RNAi) WBPaper00005655
- lips-8: (RNAi) WBPaper00005655
- rab-18: (allele) WBPaper00058991
- cept-2: (RNAi) WBPaper00005655
- sma-6: (allele) WBPaper00053184
- obr-2: (RNAi) WBPaper00005655
- R13H8.5: (allele) WBPaper00038374; (allele) WBPaper00046188

Further genes annotated to more specific terms (34):
atg-13, atg-18, atg-3, atg-7, C37A5.11, cav-2, clk-1, coq-1, coq-2, coq-3, coq-4, coq-5, coq-6, coq-8, cox-5B, epg-5, epg-6, epg-8, F26E4.14, lgg-1, linc-63, lpd-2, lpd-5, lpd-6, lpd-7,
lpd-9, mac-1, nfu-1, piki-1, pod-2, sdha-1, skn-1, tag-307, vps-34
